Leukemia_Bienkowska09_46genes
Homo sapiens, GeneSigDB

Table S6. The 46 best predictive genes for classifying ALL vesus AML Leukemia as ranked by the gene predictive index. The top eight genes constitute the best predictor.

Tissue: Leukemia
Study organism: Human
Platform: affy_U133Plus2
Source paper: PMID 19699293, TableS61

Genes (46):
- ACADM (acyl-CoA dehydrogenase medium chain)
- ADM (adrenomedullin)
- ALCAM (activated leukocyte cell adhesion molecule)
- APLP2 (amyloid beta precursor like protein 2)
- AREG (amphiregulin)
- ATP2A3 (ATPase sarcoplasmic/endoplasmic reticulum Ca2+ transporting 3)
- ATP6V0C (ATPase H+ transporting V0 subunit c)
- AZU1 (azurocidin 1)
- BLVRB (biliverdin reductase B)
- CA2 (carbonic anhydrase 2)
- CAT (catalase)
- CCND3 (cyclin D3)
- CD36 (CD36 molecule (CD36 blood group))
- CD63 (CD63 molecule)
- CHRFAM7A (CHRNA7 (exons 5-10) and FAM7A (exons A-E) fusion)
- CSTA (cystatin A)
- CTSD (cathepsin D)
- CXCL8 (C-X-C motif chemokine ligand 8)
- DNTT (DNA nucleotidylexotransferase)
- GRN (granulin precursor)
- IL18 (interleukin 18)
- LEPROT (leptin receptor overlapping transcript)
- MAN2A2 (mannosidase alpha class 2A member 2)
- MBOAT7 (membrane bound acylglycerophosphatidylinositol O-acyltransferase MBOAT7)
- MGST1 (microsomal glutathione S-transferase 1)
- MYB (MYB proto-oncogene, transcription factor)
- NAMPT (nicotinamide phosphoribosyltransferase)
- PABPC1 (poly(A) binding protein cytoplasmic 1)
- PPBP (pro-platelet basic protein)
- PPIF (peptidylprolyl isomerase F)
- PRORP (protein only RNase P catalytic subunit)
- PTX3 (pentraxin 3)
- RAB1A (RAB1A, member RAS oncogene family)
- RBBP4 (RB binding protein 4, chromatin remodeling factor)
- SNRPN (small nuclear ribonucleoprotein polypeptide N)
- SPTAN1 (spectrin alpha, non-erythrocytic 1)
- SQSTM1 (sequestosome 1)
- SRGN (serglycin)
- STMN1 (stathmin 1)
- STOM (stomatin)
- TCF3 (transcription factor 3)
- TIA1 (TIA1 cytotoxic granule associated RNA binding protein)
- TMPO (thymopoietin)
- TOP2B (DNA topoisomerase II beta)
- TRAC (T cell receptor alpha constant)
- ZAP70 (zeta chain of T cell receptor associated protein kinase 70)
